# vestibulocochlear nerve structural organization

Organism: Homo sapiens
Source: Harmonizome dataset GO Biological Process Annotations 2015
Set type: biological process

The process that contributes to the act of creating the structural organization of the vestibulocochlear nerve. This process pertains to the physical shaping of a rudimentary structure. This sensory nerve innervates the membranous labyrinth of the inner ear. The vestibular branch innervates the vestibular apparatus that senses head position changes relative to gravity. The auditory branch innervates the cochlear duct, which is connected to the three bony ossicles which transduce sound waves into fluid movement in the cochlea. (Gene Ontology, GO_0021649)

Genes (1):
- NRP1 (neuropilin 1)

Link: http://amigo.geneontology.org/amigo/term/GO:0021649
